Organism: Mus musculus
Source: miEAA, miRPathDB GO Biological process mature

microRNAs (2):
- mmu-miR-503-5p
- mmu-miR-664-3p

microRNA set: male gonad development
